McLeod syndrome
Homo sapiens, DISEASES (Jensen lab), knowledge channel; confidence from 1 to 5

A neuroacanthocytosis characterized by absence of red blood cell Kx antigen, weak expression of Kell red blood cell antigens, acanthocytosis, compensated hemolysis, and involuntary movements that has material basis in mutation in XK on chromosome Xp21.1.

Identifier: DOID:0112107
Synonyms: MCLDS; McLeod neuroacanthocytosis syndrome; McLeod phenotype; McLeod syndrome with chronic granulomatous disease; McLeod syndrome with or without chronic granulomatous disease; Neuroacanthocytosis, McLeod Type
Parent terms: is a X-linked monogenic disease; is a neuroacanthocytosis

Genes annotated directly (1):
- XK (X-linked Kx blood group antigen, Kell and VPS13A binding protein): confidence 5, MedlinePlus
